ELK4
Homo sapiens, miEAA, miRTarBase mature

microRNAs (102):
hsa-miR-520f-3p, hsa-miR-2278, hsa-miR-1248, hsa-miR-498-5p, hsa-miR-520d-3p, hsa-miR-181a-5p, hsa-miR-4758-5p, hsa-miR-181b-5p, hsa-miR-651-3p, hsa-miR-106a-5p, hsa-miR-5011-5p, hsa-miR-195-5p, hsa-miR-376c-5p, hsa-miR-520g-3p, hsa-miR-3973, hsa-miR-106b-5p, hsa-miR-3681-5p, hsa-miR-1305, hsa-miR-4468, hsa-miR-6849-5p, hsa-miR-451b, hsa-miR-654-3p, hsa-miR-620, hsa-miR-20a-5p, hsa-miR-484,
hsa-let-7b-5p, hsa-miR-3140-3p, hsa-miR-521, hsa-miR-4262, hsa-miR-17-5p, hsa-miR-520e-3p, hsa-miR-4683, hsa-miR-190a-3p, hsa-miR-4477a, hsa-miR-93-5p, hsa-miR-5191, hsa-miR-302a-3p, hsa-miR-372-3p, hsa-miR-516b-5p, hsa-miR-298, hsa-miR-335-3p, hsa-miR-6838-5p, hsa-miR-302e, hsa-miR-302c-3p, hsa-miR-519d-3p, hsa-miR-499b-3p, hsa-miR-5700, hsa-miR-4481, hsa-miR-1270, hsa-miR-15a-5p,
hsa-miR-3163, hsa-miR-302a-5p, hsa-miR-376b-5p, hsa-miR-548c-3p, hsa-miR-4708-5p, hsa-miR-520c-3p, hsa-miR-526b-3p, hsa-miR-4670-5p, hsa-miR-16-5p, hsa-miR-374c-5p, hsa-miR-4687-5p, hsa-miR-411-3p, hsa-miR-499a-3p, hsa-miR-6715b-3p, hsa-miR-181d-5p, hsa-miR-107, hsa-miR-6501-3p, hsa-miR-8485, hsa-miR-155-5p, hsa-miR-603, hsa-miR-4704-3p, hsa-miR-520b-3p, hsa-miR-20b-5p, hsa-miR-5582-3p, hsa-miR-655-3p,
hsa-miR-103a-3p, hsa-miR-15b-5p, hsa-miR-379-3p, hsa-miR-5590-3p, hsa-miR-373-3p, hsa-miR-1255b-2-3p, hsa-miR-5089-3p, hsa-miR-656-3p, hsa-miR-1252-5p, hsa-miR-3939, hsa-miR-497-5p, hsa-miR-302b-3p, hsa-miR-6715a-3p, hsa-miR-4795-3p, hsa-miR-520h, hsa-miR-142-5p, hsa-miR-302d-3p, hsa-miR-4745-5p, hsa-miR-520a-3p, hsa-miR-6776-3p, hsa-miR-1231, hsa-miR-424-5p, hsa-miR-126-5p, hsa-miR-16-1-3p, hsa-miR-5684,
hsa-miR-181c-5p, hsa-miR-1238-5p
